acylglycerol catabolic process
Bos taurus, Gene Ontology annotations

The chemical reactions and pathways resulting in the breakdown of acylglycerol, any mono-, di- or triester of glycerol with (one or more) fatty acids.

Identifier: GO:0046464
Synonyms: acylglycerol breakdown; acylglycerol catabolism; acylglycerol degradation
Parent terms: is a acylglycerol metabolic process; is a neutral lipid catabolic process; is a glycerolipid catabolic process
Child terms with annotated genes: triglyceride catabolic process (15); diacylglycerol catabolic process (6); monoacylglycerol catabolic process (4)
Aspect: biological process
Evidence codes: IBA biological aspect of ancestor; IEA electronic annotation; ISS sequence or structural similarity

Genes annotated directly (4):
- ABHD12 (abhydrolase domain containing 12, lysophospholipase): involved in, ISS
- ABHD2 (abhydrolase domain containing 2, acylglycerol lipase): involved in, ISS; IBA
- ABHD6 (abhydrolase domain containing 6, acylglycerol lipase): involved in, ISS; IBA; IEA
- MGLL (monoglyceride lipase): involved in, IEA

Further genes annotated to more specific terms (22):
PNLIP, ABHD16A, FABP4, LOC100297709, APOA5, PNPLA1, LIPC, APOA2, LPL, PNLIPRP2, APOC3, ABHD12B, AADAC, CPS1, LIPE, PNLIPRP3, PNPLA2, PNPLA3, DAGLB, DAGLA, DGKD, LIPG
